optic atrophy 10
Rattus norvegicus, Alliance of Genome Resources disease annotations

An optic atrophy characterized by early-onset optic neuropathy and mitochondrial defects that has material basis in homozygous or compound heterozygous mutation in the RTN4IP1 gene on chromosome 6q21.

Identifier: DOID:0111434
Synonyms: OPA10; optic atrophy 10 with or without ataxia, impaired intellectual development and seizures; OPTIC ATROPHY 10 WITH OR WITHOUT ATAXIA, INTELLECTUAL DISABILITY, AND SEIZURES; optic atrophy 10 with or without ataxia, mental retardation, and seizures; RTN4IP1-RELATED CONDITION; RTN4IP1-related disorders
Parent terms: is a autosomal dominant disease; is a intellectual disability; is a visual epilepsy; is a Ataxia; is a Hereditary Optic Atrophies
Evidence codes: IEA electronic annotation

Associated genes (1):
- Rtn4ip1 (reticulon 4 interacting protein 1): implicated via orthology, IEA based on RTN4IP1 (Hsa)
